Organism: Homo sapiens
Source: DISEASES (Jensen lab), knowledge channel; confidence from 1 to 5

Genes annotated directly: confidence 5, MedlinePlus (40):
MECP2, RELN, KCNQ3, KDM5B, DYRK1A, PTEN, GRIN2B, ADNP, DSCAM, ARID1B, GABRB3, CNTN4, CACNA1H, SHANK2, EIF4E, KCNQ5, TMLHE, SYNGAP1, CHD2, KATNAL2, MYT1L, ASH1L, SCN2A, ASXL3, CHD8,
CTNND2, POGZ, KDM5A, UBE3A, NLGN1, CNTNAP2, TBR1, NRXN1, SYN2, PTCHD1, NLGN3, SYN1, SHANK3, RPL10, ANK2

Further genes annotated to more specific terms (2):
CACNA1C, CDKL5

Term: pervasive developmental disorder
A developmental disorder of mental health that refers to a group of five disorders characterized by impairments in socialization and communication, as well as restricted interests and repetitive behaviors.
Identifier: DOID:0060040
Synonyms: pervasive child development disorders; pervasive development disorder; pervasive development disorders
Parent terms: is a developmental disorder of mental health; is a Neurodevelopmental Disorders
Child terms with annotated genes: autism spectrum disorder (41); Rett syndrome (2)
